microRNA set: positive regulation of axon regeneration
Species: Homo sapiens
Database: miEAA, miRPathDB GO Biological process mature

microRNAs (2):
- hsa-miR-125a-5p
- hsa-miR-9-5p
